# NONHSAG021996

Organism: Homo sapiens
Source: miEAA, NPInter mature

microRNAs (9):
hsa-miR-30b-3p, hsa-miR-15b-5p, hsa-miR-490-3p, hsa-miR-30e-3p, hsa-miR-340-5p, hsa-miR-5688, hsa-miR-495-3p, hsa-miR-202-3p, hsa-miR-30d-3p
